Organism: Gallus gallus
Source: Gene Ontology annotations
Aspect: biological process
Evidence codes: IEA electronic annotation

Genes annotated directly (1):
- A0A8V0ZHG0: involved in, IEA

Further genes annotated to more specific terms (2):
- HAS2 (hyaluronan synthase 2)
- INPP5K (inositol polyphosphate-5-phosphatase K)

GO term: regulation of urine volume
Any process that modulates the amount of urine excreted from the body over a unit of time.
Identifier: GO:0035809
Synonyms: regulation of urinary volume; regulation of urine flow
Parent terms: is a renal system process; is a regulation of body fluid levels
Child terms with annotated genes: positive regulation of urine volume (2)
